# intermediate stratum of DG

Organism: Mus musculus (genes given as human orthologs)
Source: Harmonizome dataset Allen Brain Atlas Adult Mouse Brain Tissue Gene Expression Profiles
Set type: tissue
Association: gene-tissue associations by differential expression of gene across tissues
Measurement: gene expression by in situ hybridization

High expression (782):
CLSTN2, EIF4A1, RPL31, EHD3, ELK1, IL1R1, ORAI2, BTBD9, STIM2, QRICH1, CDH9, TNRC6C, MYCL, SPNS2, AUTS2, PAQR9, HNRNPAB, PCDH20, SMAD3, ACTR3, FOXK1, RPL22, KCTD4, AGO1, SLC39A6,
CAMKK1, DHX33, SH3GL1, FAT4, KIFBP, HDAC1, MMP16, DOCK10, FYN, RPL7, MMD2, PCGF6, TDO2, RLF, PPFIA2, MFAP3, AHCYL2, RAB3IP, CPOX, KCNG3, FLAD1, BTBD3, C2CD5, TELO2, RFX3,
AK5, ARHGEF25, CUL9, TFIP11, ATP6V1D, TUBGCP2, LGI1, SMOC2, PDCD4, EDEM2, SRSF6, CCBE1, NR4A3, TADA1, CTTN, CDC26, PIP5K1B, C21orf91, CDK14, SF3B3, NUP188, CRISPLD1, GABRB3, CTDNEP1, CRLF1,
GMPPA, KBTBD7, ELFN2, MPV17, RSF1, CHTF8, CCDC85A, RBM15, NCOR2, KAT7, CYTH1, CAMK2B, EPHA7, TMED9, PABPC1, NRP1, NPTX1, MTMR12, SPIN1, IPPK, TASOR, ANXA11, MINDY3, CLOCK, ROGDI,
MTA2, FAAH, PGBD5, PORCN, ABCE1, MRTFA, COX20, GSE1, VPS13C, VPS26C, KCNJ6, SERBP1, SIPA1L3, SPATA2, ISLR2, PSMC3, NCOR1, SORBS1, MTG2, RHOB, IP6K1, RETREG2, PPIB, CSTF2T, SYNCRIP,
COG4, MRPL11, ABHD12, SLC26A4, SLC35F3, COMMD3, TOMM34, IQGAP2, PITPNM2, NTNG2, NOP58, TENT4A, ARHGAP39, NAA35, TNFRSF25, ABI1, C1QL2, SEMA5A, DSP, TSC2, LRFN2, NHSL1, GRIN2A, CYS1, ZFP90,
AMER3, SNRNP40, GLIS3, RAPGEF2, SKIC8, DERL1, TIMM29, TNIK, AK4, CERS6, PRDM5, GOLGA2, MAPK7, SHISA6, NSMCE3, SLC4A7, ZNF646, RNF19A, SIRAL2, DPH1, TRPS1, LRRN2, SLC44A5, ECHDC2, ST7,
TIPE3, CLVS2, SP3, OGA, RNF10, EHD1, SH3BP5, KDM7A, RPL4, NFIB, NGF, TYK2, RAP2A, PPP6R3, CNKSR2, KLF13, CERS1, YIPF1, WNT7B, ATP13A3, NME7, TRRAP, FBXO34, CD109, CPSF6,
FAM220A, PSME3, NSD3, GRIA1, HAUS5, RPL11, EPHA4, RNF182, MTFR1L, SHC2, TNR, IL1RAP, SLTM, CACNG8, HEBP1, LRRTM4, RAB2A, WASF1, GALNT17, KCTD6, RPS10, FHIP1A, PROX1, MSL2, SSNA1,
FAM216A, SDCBP, DYRK1B, RNF114, PLEKHG5, NPY2R, ROBO3, IST1, PLEKHA2, NVL, AKT3, CDK12, UNC5A, BORCS5, MPDZ, GNG10, LCT, RBM22, TRPC6, PIK3R2, MRPL53, POLR2G, MAP3K2, RHOT2, OGFRL1,
NMT1, STAG1, UBE2B, RRAS2, THBS3, TMEM106B, ARSB, RCHY1, TFF1, AP3B1, TOR1A, CSTF1, ERC2, LIN7C, MAP2K1, EGLN1, KCTD13, CFP, MAP3K12, RIMBP2, DCC, ADD2, CDK9, CAMK1D, RAB11FIP2,
RPS7, PRICKLE2, RALGAPA2, SNTB2, ACTL6B, ACVR1, LATS2, ABI2, CARMIL1, GABRR2, SLC25A51, IQCC, ZNF189, TARDBP, CD8A, ZHX2, FOXN2, SLC7A14, CIITA, MIB1, ZNF292, GSPT1, MED25, ZGPAT, LYST,
NOCT, NOTCH1, MCU, YTHDF1, PYGO1, TCP11L2, SKIC2, MTERF4, DARS1, SYT17, ST6GALNAC6, GPC4, SLC36A2, TAB2, UBE2G2, GPC2, TLE1, GTF2A1, TPST1, PTPRA, LINGO2, ZEB2, UBE2E2, DAGLA, POLR2A,
RASL10A, SEC23IP, ST6GALNAC3, BOP1, PIP5K1A, WDR13, ITGA7, RERG, FBXO41, DDHD2, SETD3, USP12, SYNPR, TTC13, PIM2, NR3C2, TNKS2, HNRNPU, ANKRD46, GDF1, ABHD17C, PER3, UNC5C, FBXW11, POMGNT1,
DSCAML1, STXBP6, RASAL2, UXS1, FAM135B, MAS1, ORC6, ELP2, CBLB, FBXW4, NDUFB7, PRR29, SNX2, MED13, MTMR1, SREK1, KLK8, SNTG1, UHRF2, GABRA5, CDC42SE2, RNF167, ARF1, ARF3, RIPOR1,
DLG3, DGKH, KPNA4, RSL24D1, KLHL3, CAMTA2, NSMF, ASPHD2, BMS1, TRIT1, CMIP, CELF3, ABR, JPH1, TM9SF2, MICU1, PLPPR4, CBL, NCOA1, MAPK3, ZKSCAN1, KCTD12, EIF3E, HTR4, PCNX1,
GATAD2B, ZRANB1, SLC30A3, CABIN1, MYO5B, MFSD2A, CPEB1, SAFB2, CYP7B1, CTDSP2, ACAP2, PHYHIPL, FOXO1, ZFPM2, SLC9A2, DAPK1, PARP6, PALMD, AGAP2, ADNP2, CDC23, LRP1B, PDIA3, PTP4A2, DCAKD,
LUC7L2, CSNK2A1, NRN1, VCF1, RPS15A, PKP2, U2AF2, ZNF644, SOCS2, CSNK1A1, ZNF672, H2BC4, ZMYM4, SLC25A23, FAM163B, DENND2B, RBM10, PDLIM5, DDN, SLC6A15, CCDC43, SCN3B, PARP1, DOCK4, PRKAG2,
CBFB, SIAH1, SRPK1, AHDC1, SOWAHA, LPL, NUDT3, SLC2A6, NSUN7, ENC1, ARHGEF26, HABP2, GNG2, EXOC4, ATP13A1, SMARCAD1, CSNK1G1, PABIR1, WDR19, PAPOLG, AP3D1, PHF21A, TMEM108, DNAJA4, MRPL30,
WDR62, STX6, COLGALT1, SEPTIN5, WBP11, CBX6, IYD, RAB8B, KIF1C, ZNF706, RAMP1, PSMA1, AP5Z1, BTAF1, IFT20, MTA1, PRRC1, METTL24, AKAP11, CHRD, PCSK5, CRTC1, SUGP2, NEURL1, SNTA1,
SFSWAP, ARAP2, GATB, PCDH19, ARPC5, ACIN1, DMXL2, ZNF277, NELL2, ADAMTS20, CDK11A, NADK, HSF1, SENP3, GLO1, DOHH, RBM12B, NEU3, NTF3, FAM167A, LRRC57, TRIM11, RMC1, MICAL2, SSB,
ZNF668, CNRIP1, XRN1, ZMYND11, GFOD1, PLA2G5, NEU1, MICALL1, CYB5R4, ARHGAP20, EI24, KSR1, RECQL5, SLC66A2, EIF3C, OVCA2, MORC3, CLIP1, PAQR3, MMD, COQ8A, MPST, SETD2, FKBP8, ATP6V0A1,
RNF126, FERRY3, POLG, GRIN2B, ARID1B, UQCR11, GGT7, TTC5, KCNS2, SLIT3, DHRS7B, UBTF, TIA1, SEC23A, PPP1R1A, ALAS1, C11orf68, OR52B4, CPNE6, MBTPS2, RPS6KB1, WSB2, XPA, BCAS2, CHMP2B,
NAA40, TRHDE, MAZ, GNAQ, KDM5B, H2AC25, TMEM150C, VPS13B, ADAM15, VMP1, TRIM44, RASL11A, BDNF, IL12A, GGA1, ZFC3H1, FAM32A, SEC13, IPO11, MED12L, MYLK3, HNRNPM, UBA2, MFAP1, ZER1,
HTR3A, MBLAC2, SLK, HCFC2, RACK1, EID1, TNPO2, OTOR, ZHX3, RAB5IF, TAFA2, ARID4A, SKI, MGAT4C, NT5DC3, OTUB2, FGF13, NUP62, FOXG1, NUP85, H2AC4, CSTF3, PPP1R10, THAP11, SUSD4,
SGIP1, DBN1, GPBP1, BOK, ZSWIM4, RFLNB, SEC11A, IFT46, FRZB, TRPM3, CLK4, SNRPD1, RMND5B, PTPRO, DEUP1, ST6GALNAC2, FLRT3, EDC4, NLGN3, ARL15, KLHL2, ROCK1, CHST15, SKIDA1, RNF4,
THYN1, LMAN2L, MYEF2, RSPO1, ADAMTS17, DGKD, RPL18A, RTF2, RIC1, PWWP2A, MITD1, MTX1, RAD52, SYBU, DSTYK, LUC7L3, KLHL28, NARF, CACNA1H, ADNP, STC2, USF2, TOPORS, KBTBD2, TMEM8B,
MRI1, DNASE1L2, FBXL8, MEF2D, MALT1, TDRD5, RECQL4, WDR12, SNX15, TM9SF3, XPR1, CNBP, DOT1L, GPKOW, SRSF10, ZNF652, IFNGR2, GABRA2, PCDHGB2, NSD1, KPNA3, TENT4B, AFDN, STEEP1, HSD17B4,
FAM13C, TCF20, ALDOA, EVC, ODR4, TXNL4B, KCNIP2, CD40, TOR2A, ARFGAP1, OSTM1, ADORA1, MED29, FYCO1, PMM1, RETREG3, NFIA, MED26, TGFB2, DIMT1, GRB14, PRKCA, FOXRED2, ADCY1, NT5C1A,
RPRD1A, PCDHGA1, MEGF9, EIF4E3, YBX1, RNFT2, SRSF7, SUZ12, CACNA1D, SEC14L2, ETF1, SPTBN1, ARRB2, KDM2A, CLCN3, ZNF148, GALNT18, ZSWIM8, KPTN, BABAM2, BANP, CA12, GRIK2, PRDM15, ITM2C,
MTMR3, SIPA1L2, TPRG1, DKC1, DNAJC14, ITGBL1, TSPAN33, SYT14, DLAT, LRATD1, HMG20A, SRI, NDUFAF3, IP6K2, C8orf34, MAPK8IP2, CXCL12, NPRL3, YPEL4, RPS17, KLHL27, CADM2, TBP, VIRMA, TMEFF2,
CFAP45, NECTIN3, PHRF1, ZBTB20, ZNF322, NASP, SUSD6

Low expression (618):
KCNT1, GRM3, CDH7, ASTN2, FKBP6, PTN, CDH18, SORCS1, PAX7, TRAF5, RASSF2, CDS1, YARS2, TMEM94, EPB41L3, NTRK2, RASA4, SYCE1, HIP1R, MICAL3, GHDC, HOXC6, ABCA2, GRIA4, RTL8B,
KAZN, APP, KCNMB1, CACNA2D2, ENPP2, DMAC2, LGMN, MT-ND3, FLII, PDE6D, LOC101929327, WHRN, TSHZ2, NTM, SPOCK2, DCT, HCAR2, MMRN2, DNAAF9, GABRA3, IGSF21, SCP2D1, PODXL2, CHRM2, MAPK12,
TRIM66, RCAN2, PIK3C2B, SLC30A9, SCRN1, GALNT12, CDHR3, SERPINE2, LGR5, GRIP2, P3H4, MYH14, RNF152, IFNAR1, RIPPLY3, PADI4, APBB1, RBM44, PAIP2B, ADAMTS16, RIMS2, ATF4, SESN3, BMX, GFI1,
FGF12, ISG15, MINAR1, UTRN, BRCA1, TFPI2, CHD6, POLK, ZNF595, TMEM185A, ADAMTS4, IFT27, TPH1, LMAN1L, SLC23A2, DCAF12L2, NOC3L, EPM2A, CCDC81, SCNN1G, SIRT2, WFDC5, STXBP1, NUDT18, PLD1,
ICAM1, EML1, FCAMR, EFNA5, SLC12A1, MAT1A, HOXD8, GAP43, NDN, HDAC5, ANKFN1, OMG, LIPE, HLX, BLVRA, SEZ6L2, ZNF208, CUL5, CER1, LIPF, CNGB3, MAP6, HOXD9, PROKR2, PIGZ,
ARL2, AIRE, SPATA31F1, KRT26, BMAL1, NAP1L5, IGSF9B, CNIH1, SIT1, IER3, FAM20C, CNTFR, TMEM65, CDC42EP3, COL24A1, IGFBPL1, COL16A1, DYNLT5, OLIG2, ARHGEF15, HELB, OAS2, LOC81691, TSC22D1, IL36R,
APC2, STMN3, NUDT4, HES7, MRGPRX2, BRINP3, ANKK1, TTC39A, PTGER2, HS6ST2, NTF4, VPS37A, BRDT, SH3PXD2B, LRRC52, HAGHL, TMEM163, CHGA, ABCC9, NCAPG, RAB22A, PBK, BCL2, LY96, FKBP11,
FLYWCH2, CLSTN3, MAB21L1, GRB7, KLF7, MAPK6, SERPINI1, DRC4, HSPA4L, RNF138, CLEC11A, CES5A, CHCHD10, DLL4, PLIN2, CADM4, ARHGAP26, FHOD3, RORC, SH2D1B, GATA3, CTNNA3, PLP1, WT1, MYOT,
TRPM2, GOT1, KRT1, HSF4, NDRG2, PLA2R1, HABP4, NYNRIN, TAS2R41, ADAMTSL2, DDB2, REEP5, ATP1B3, CSN2, LRRC8A, DENND2C, DIPK1C, OSER1, CUX2, P2RY14, HOXA4, BSG, PLLP, MOK, TINAG,
CAMKMT, MMP27, HHATL, PLCB4, CPE, CD48, NHERF2, NOVA1, MCF2, RAP1GAP, ITGA2B, TBC1D4, STK33, EEIG1, ARRB1, KIF5A, DDHD1, FAM219B, LANCL1, IGFBP7, MACROH2A2, EFHD2, TTC29, EPPK1, SCG5,
ANAPC2, MEIS3, MARS1, JAM3, ACSL5, HDAC11, SNURF, SCAMP3, TSHR, KLHL25, PLEKHB2, GARIN2, ADAM17, C4orf33, MYOM3, SLC12A3, FANCD2OS, SMARCD3, ZDHHC9, GLRB, PEX5L, SLC8A3, RND1, DUSP10, GARNL3,
KRT71, LAD1, SLC40A1, FBXO3, RASGRP2, ADSS1, GUSB, ABCA3, TH, FXN, C1orf52, HCRTR2, TACR3, SIK3, SLC22A2, GRM8, SMAD7, NAP1L2, ATG16L2, ALMS1, FOXD2, TMTC3, ZNF516, SLC16A5, ABHD11,
PRUNE2, TCF25, TCF21, NME5, SLC25A3, ANGPTL3, SEPTIN4, CDYL2, MLANA, PLAC8, MRGPRD, HOXB2, GPR153, BCAP31, SLC5A8, ENPP6, PLCD4, CASKIN2, MTMR7, GPR143, ARHGEF10L, VEGFB, COX6A1, DPYS, EHD4,
AQP2, CRISP2, ECSCR, RABIF, ZNF385A, FBXO2, GIMAP8, ARHGEF12, SPDL1, PLK3, TMEM39A, ACHE, NIPAL4, BEND5, SLC25A11, STMN2, SPIRE1, SYTL2, NCOA7, NCOA2, CASP8AP2, CDKN1A, PRAP1, SARS1, RAP1GDS1,
PRR15L, SEMA3A, ERG, GPR6, INPP5F, RHOG, ANK1, GOT1L1, S100B, GUCY1A1, ADISSP, OR6F1, ALG14, IRX3, GRTP1, DLST, NDUFA6, CD180, ELOVL1, CKB, TLX2, HIVEP1, VAT1L, DPP10, CAMSAP3,
GTF2IRD1, NMUR2, AFAP1L1, GOLT1B, HMGB4, TMEM63A, SPACA4, CREBRF, PITPNM1, RESP18, PPP3R2, INSL6, CCL1, DNAAF11, AP1G1, GLB1L, PHACTR3, ZNRF1, CATSPER3, JUP, OTX1, CA8, GIPC2, CSTF2, ITGA10,
SLC27A4, ELP3, PTPRM, BBS10, AMPD3, FA2H, ACLY, VTA1, APLN, GPR156, SEMA6A, KCNIP1, NSUN6, C8orf82, PACC1, CTSV, ATP6V1C1, CAPZA3, TAS2R40, NRSN2, BPI, FZD10, NKG7, ESPL1, GYS1,
SPAG11B, TSPAN32, TMEM64, ATP8B2, REEP1, LGALS9B, TMEM97, TFPI, FAM174C, DNLZ, UGP2, HS3ST2, SDF2, SOX5, ETHE1, ASB15, UGT1A4, ZC2HC1C, ADORA3, MMP20, LRP3, LILRB3, BPGM, PTGR2, RPS6KB2,
BNIP3L, RANGAP1, FBXO44, SRGAP2, KIAA0930, CENPF, EPGN, SLC22A15, FKBP2, ENTPD1, DTX1, SENP1, DEPTOR, HIRIP3, HESX1, LCORL, NDUFC2, AGBL2, PPARGC1A, HOXA6, ACAP1, SHC3, IL15RA, SMURF1, KGD4,
CAVIN1, MPC1, SPATA22, MTBP, TTLL9, ITGB4, LYPD4, HS3ST1, F2RL2, CD1D, ETFA, STYXL2, STMN4, ALDH1A2, MEI1, HOXA5, RFX1, S100A10, KIFC2, RAP2C, CLIC1, OGFOD3, WWOX, OPRL1, EVL,
NLRC4, ARL4C, RABAC1, FNBP1, VWA5B2, APOA1, RIDA, HTT, FLT4, PTF1A, CEACAM1, CYP4F8, SMG7, RRAGC, TTLL1, TEAD4, LEPROTL1, AGER, ABCB9, MSLN, BCL10, PKMYT1, GABRQ, IRGC, SLC38A2,
CMA1, RBM19, C1orf146, UBAP2, PYY, GPR141, SLC9A1, ATP5MF, BMP5, CPNE3, SLC34A2, ACVRL1, KAT2B, VGF, UBR4, LAMP1, NDUFAF8, TUBB2A, PEX11G, CCDC83, SCN9A, GNL3L, CA1, XIAP, ODF4,
AURKAIP1, SCYL1, PIP4P1, SPTLC2, GPX5, SGSM1, GNPDA2, SLX4IP, S100A6, PVALB, CEACAM19, SPMAP2, HNRNPR, RAB31, EPAS1, SLC10A7, REEP2, TEX26, TSC22D4, NUDT7, SMPD1, PHB2, CD209, MEGF8, ANTKMT,
ALDH2, DNAH14, MBIP, LIG1, YWHAZ, SOX10, RRM1, GPX4, WDFY3, SNX8, DLX5, AMOTL1, OGFOD2, RBMS1, MBP, DTYMK, DLX1, ABTB1, GADD45B, CNDP1, EIF4G2, SLC18A3, PKP1, NFATC3, ART5,
TMEM41B, OR1D2, BCL2A1, SLC2A1, KLHL14, CYSLTR1, POLR2C, SLC10A2, HIKESHI, ETNPPL, OAT, ATP6V1E1, OR4K1, AKT1, SMIM14, SLC13A1, BHMT2, KANK1
